Relations of Homo sapiens SPDYE2 in curated interaction databases, through Pathway Commons

SPDYE2 interacts with APPBP2 (BioGRID) [PMID 32296183]; KRTAP17-1 (BioGRID) [PMID 32296183]; MAPRE1 (IntAct/BioGRID) [PMID 25416956, 32296183]; MAPRE3 (BioGRID) [PMID 32296183].